Organism: Homo sapiens
Source: Enrichr library PheWeb 2019
Set type: genes mapped to variants associated with a trait
Resource: http://pheweb.sph.umich.edu/

Genes (16):
- CHODL (chondrolectin)
- CSMD1 (CUB and Sushi multiple domains 1)
- MEST (mesoderm specific transcript)
- COPG2 (coat protein complex I subunit gamma 2)
- SYT1 (synaptotagmin 1)
- TTC28 (tetratricopeptide repeat domain 28)
- SPRED2 (sprouty related EVH1 domain containing 2)
- AMY1C (amylase alpha 1C)
- CDH6 (cadherin 6)
- LRIG1 (leucine rich repeats and immunoglobulin like domains 1)
- GSC (goosecoid homeobox)
- CAMK1D (calcium/calmodulin dependent protein kinase ID)
- KLF14 (KLF transcription factor 14)
- TSGA13 (testis specific 13)
- SPOCK3 (SPARC (osteonectin), cwcv and kazal like domains proteoglycan 3)
- IFTAP (intraflagellar transport associated protein)

Set: Postmenopausal atrophic vaginitis
